# GW680061X

Organism: Homo sapiens
Source: Probes & Drugs

Targets (10):
- CDK4 (cyclin dependent kinase 4): inhibitor; biochemical pActivity 5.72
- CDK6 (cyclin dependent kinase 6): inhibitor; biochemical pActivity 5.71
- GRK2 (G protein-coupled receptor kinase 2): inhibitor; biochemical pActivity 5.67
- MAP2K2 (mitogen-activated protein kinase kinase 2): inhibitor; biochemical pActivity 5.65
- MAPK14 (mitogen-activated protein kinase 14): inhibitor; biochemical pActivity 6.0
- MAPKAPK2 (MAPK activated protein kinase 2): inhibitor; biochemical pActivity 6.33
- NQO2 (N-ribosyldihydronicotinamide:quinone dehydrogenase 2): inhibitor; biochemical pActivity 5.92
- PRKCZ (protein kinase C zeta): inhibitor; biochemical pActivity 5.65
- TGFBR1 (transforming growth factor beta receptor 1): biochemical pActivity 5.4
- TP53RK (TP53 regulating kinase): inhibitor; biochemical pActivity 5.67
